Set: PMC10042141-Table 1.XLSX-Control Vs WT-UP-id
Species: Homo sapiens
Database: Enrichr library Rummagene signatures
Study: PMC10042141
Set type: gene sets mined from supplementary tables of open-access papers
Resource: https://rummagene.com/

Labelled up (286):
CD80, CD69, ZNF722, COLEC10, BIRC3, PLIN4, LRRC63, TNFSF10, MARCKS, LGALS9C, FBXO39, NOS1AP, LGALS9, FGF13, IFITM3, C1QTNF1, CCL18, ENTHD1, IFNB1, IER3, TNFAIP2, TDRD9, HESX1, IDO1, HPGD,
NR4A2, SERPINE2, ZP3, MMP27, MGAT4C, TBC1D2, HCAR3, ZBTB10, G0S2, FNIP2, PARP9, SEMA6B, ALPK2, SLC43A2, OSM, LRTM2, CDH16, RNF144B, KYNU, ISG20, TOGARAM2, LMAN1L, NTRK1, CD83, RAVER2,
FMC1, ACTN2, COL8A2, LPAR4, SLC7A2, SCUBE2, AQP9, ZNF486, HMOX1, GBP1, EVA1A, PRDM13, CRLF2, STAT4, SPRY1, MCOLN2, ZC3H11A, CD274, HCK, GPR85, IL23A, ACOD1, SLC22A9, TNFAIP6, IL36G,
ARHGAP24, FAIM, FSD2, CCM2L, SHISA3, GABBR1, GRM8, SAMSN1, OGFRL1, NEU4, PTH2, MAS1, LRRN1, CPED1, GJB2, TTYH2, MB21D2, RSAD2, MET, IL15, SERPINB4, CCR7, IGFN1, CXCL3, NEURL3,
TAMALIN, ANKRD1, TCIM, OLR1, MT1X, CCL3L3, IL6, LAMP3, NCOA7, HIVEP2, EPGN, IFIH1, USP18, DMKN, MREG, CSF2, ANGPTL2, MX1, OAS1, HFM1, EBI3, SNN, BATF2, CXCL2, MS4A14,
SULT1C2, BCL11A, SLC22A10, SLC25A27, PLA2G7, CLEC4E, SERPINB7, CXCL13, ZNF679, P2RX7, FPR1, OASL, ST18, IRGM, PCDH17, IRAK2, EPSTI1, RIGI, ZNF365, LGALS9B, ZC3H12C, CYP11A1, IFIT2, EDN1, DRAM1,
DIO2, IFI44L, OR6A2, MS4A7, ADORA2A, CXCL11, RSPO3, GCH1, KLHL38, CSF3, ZC3H12A, CD48, USP41P, RND3, TNFAIP3, SOCS3, PARP14, NOXO1, IL24, TNFSF13B, TPTE, TNIP3, ISG15, SLC22A25, DNAAF1,
IFI44, TNFRSF8, CLEC2D, IL10, CRTAM, PDE4B, AMDHD1, IFIT1, HERC6, SLAMF7, IL18R1, OAS2, PDGFRL, SHROOM3, CCL4, FMC1-LUC7L2, SLC7A11, FGF2, ARHGAP11A, CXCL10, KANK4, RIPOR2, TSLP, VEPH1, INHBE,
SAMD9L, MX2, GCNT4, ZNF735, NEXN, TMEM140, MROH2A, CCL3L1, NR4A1, IFITM1, DLL4, EREG, PLAT, HSD11B1, PPP1R16B, ABCA6, CCL4L1, MID1, NR1H3, ZC3H11B, CCL4L2, MRPS24, GBP5, CXCL1, PPP4R4,
ROS1, IRF7, REL, HCAR2, TNF, IFIT3, PLSCR1, LRFN5, TRAF1, PPP1R3A, SLC51B, GBP2, OIT3, PTGS2, CCL20, FAT2, MT2A, ZNF506, CYP7A1, MCTP2, SGPP2, TNFRSF18, OR5B12, RTP4, KITLG,
PNPLA1, SERPINA9, ELOVL7, MAPK10, XAF1, DDX60, PTGES, CCL1, SDS, SCN1B, ACKR3, FGF18, SAT1, MTMR7, IFIT1B, SLC16A10, TLR3, GBP3, TRIM69, FRMD7, IL1A, NR4A3, HEPHL1, SOCS2, TPTE2,
CXCL9, CMPK2, BMP6, NFKBIZ, AIRE, CLDN14, SRC, AIM2, SYT4, SERPINB3, CCL3
